Red blood cell (erythrocyte), Embryo
Mus musculus, CellMarker 2.0

Cell Ontology: CL:0000232
Papers: Unblending of Transcriptional Condensates in Human Repeat Expansion Disease. Cell 2020 (PMID 32386547)
Tissue: Embryo
Condition: normal

Marker genes (4):
- Hbb-bs (hemoglobin, beta adult s chain): experiment (PMID 32386547)
- Hba-x (hemoglobin X, alpha-like embryonic chain in Hba complex): experiment (PMID 32386547)
- Hbb-bh1 (hemoglobin Z, beta-like embryonic chain): experiment (PMID 32386547)
- Hba-a1 (hemoglobin alpha, adult chain 1): experiment (PMID 32386547)
